# Alkalosis

Organism: Homo sapiens
Source: Enrichr library Elsevier Pathway Collection
Set type: genes taking part in a curated pathway
Resource: http://www.transgene.ru/disease-pathways/

Genes (9):
CLCNKB, ATP1A1, SCNN1A, SLC4A4, SLC12A7, SLC4A1, AQP1, AQP2, ATP1B1
